# nephronophthisis 20

Organism: Xenopus laevis
Source: Alliance of Genome Resources disease annotations
Evidence codes: IEA electronic annotation

A nephronophthisis that has material basis in homozygous or compound heterozygous mutation in the MAPKBP1 gene on chromosome 15q15.

Associated genes (2):
- mapkbp1.L (mitogen-activated protein kinase binding protein 1 L homeolog): implicated via orthology, IEA based on MAPKBP1 (Hsa)
- mapkbp1.S (mitogen-activated protein kinase binding protein 1 S homeolog): implicated via orthology, IEA based on MAPKBP1 (Hsa)

Identifier: DOID:0111127
Synonyms: MAPKBP1-RELATED CONDITION; NPHP20
Parent terms: is a nephronophthisis
